Organism: Homo sapiens
Source: Enrichr library BioPlex 2017
Set type: proteins that physically interact with the named protein or belong to its complex
Resource: http://bioplex.hms.harvard.edu/

Genes (19):
- IL4R (interleukin 4 receptor)
- PMEL (premelanosome protein)
- CDH8 (cadherin 8)
- NLGN3 (neuroligin 3)
- IFT43 (intraflagellar transport 43)
- PROSER2 (proline and serine rich 2)
- CD79A (CD79a molecule)
- LGALS3BP (galectin 3 binding protein)
- EFNB2 (ephrin B2)
- GPR156 (G protein-coupled receptor 156)
- DNAAF8 (dynein axonemal assembly factor 8)
- MAS1 (MAS1 proto-oncogene, G protein-coupled receptor)
- TNFRSF19 (TNF receptor superfamily member 19)
- HAVCR2 (hepatitis A virus cellular receptor 2)
- TNFRSF13B (TNF receptor superfamily member 13B)
- SLC9D1 (solute carrier family 9 member D1)
- RNF13 (ring finger protein 13)
- LRRC46 (leucine rich repeat containing 46)
- GMNN (geminin DNA replication inhibitor)

Set: TYK2
